Organism: Homo sapiens
Source: Gene Ontology annotations
Aspect: biological process
Evidence codes: IDA direct assay; IEA electronic annotation; ISS sequence or structural similarity

Genes annotated directly (2):
- CCR2 (C-C motif chemokine receptor 2): involved in, ISS; IEA
- IL6 (interleukin 6): involved in, IDA PMID:8557680

Further genes annotated to more specific terms (58):
C3, MIR378A, MIR205, MIR125A, MIR147A, NOX1, PTGS2, MIR140, MIR17, IL6ST, MIR93, BSG, ARNT, MIR302D, SULF2, MIR361, MIR373, MIR874, MIR107, MIR15B, MIR146A, MIR20A, MIR520G, C3AR1, IL1A,
GATA4, IL1B, EIF2AK3, C5, C5AR1, HPSE, SULF1, RELA, MIR106A, MIR34A, MIR132, ISL1, RORA, MIR134, BRCA1, MIR195, CCBE1, FLT4, NODAL, HIF1A, STAT3, MIR199A1, CXCL17, TGFB1, SARS1,
MIR504, MIR15A, ATF4, MIR20B, CYP1B1, MIR16-1, MIR372, MIR520H

GO term: regulation of vascular endothelial growth factor production
Any process that modulates the frequency, rate, or extent of production of vascular endothelial growth factor.
Identifier: GO:0010574
Parent terms: is a regulation of cytokine production
Regulates: regulates vascular endothelial growth factor production
Child terms with annotated genes: positive regulation of vascular endothelial growth factor production (31); negative regulation of vascular endothelial growth factor production (28)
